Fucosyltransferase IV (CD15)
Therapeutic Target Database, successful target

Gene: FUT4
Synonyms: Galactoside 3-L-fucosyltransferase; Fucosyltransferase 4; FucT-IV; Fuc-TIV; FCT3A; ELFT; ELAM-1 ligand fucosyltransferase; Alpha-(1,3)-fucosyltransferase 4
Class: Glycosyltransferases
EC number: EC 2.4.1.-
Function: May catalyze alpha-1,3 glycosidic linkages involved in the expression of Lewis X/SSEA-1 and VIM-2 antigens.

Drugs by highest clinical status
Approved: 99mTc-fanolesomab
